# ZNF763 (zinc finger protein 763)

Organism: Homo sapiens
Source: ChEA3, GTEx co-expression library
Content: the 300 genes whose expression follows the factor's most closely across GTEx samples

Co-expressed genes (300):
ZNF701, ZNF396, HAUS4, VIM-AS1, NUDT16L2P, ZNF564, TMEM260, LHX4, C14orf93, ZNF230, RNASEL, IRAK4, P2RY13, TLR5, ASB16-AS1, FRAT1, ASTE1, HCG27, ZNF319, ACBD6, LINC01271, TIRAP, SWSAP1, TAS2R40, TLR8,
TLR1, SIRPB2, TPK1, CARD8-AS1, NLRP12, AOAH-IT1, CYP1B1-AS1, MAK, NLRC4, CEACAM4, LINC02289, TMCO6, LINC02288, KCNE3, ZNF780A, C16orf54, ARHGDIB, SELL, NCF4-AS1, MSRB1, PTAFR, ZKSCAN7, ARL11, GCA, UBR5-DT,
ZSCAN16, TMUB2, TLR6, CLEC4E, CIDEB, KCNH7, PIK3CD-AS1, TIPE2, TREML2, PPM1M, ZNF350, NME8, ALPK1, RESF1, IL18RAP, GAPT, NFAM1, ABTB1, CCDC174, NSUN7, SLC12A9, PEAK3, ZBTB3, DHRS12, RASGRP4,
IL10RB, SLC9A8, ZNF799, MKNK1, AQP9, HCLS1, CWF19L1, FLOT2, NMI, ARSG, FBXO38, C3orf62, KIN, SPATA1, LINC00593, LINC01907, ZNF20, DOK3, TNFRSF10C, PLXNC1, CYB5R4, ALOX5, PIGB, MSL3, S1PR4,
LINC02285, NAIP, ICAM3, VSIR, IGSF6, SMAP2, CYBC1, MKNK1-AS1, KLLN, GMFG, AP5B1, NADK, MMP25, RGS18, EVI2B, SLA, LINC01410, MAP3K3, LINC01270, CXCR2, GPR141, CKLF, PIK3CG, FCGR2A, SRBD1,
ZSWIM3, PIRAT1, ZNF687, ST20, CSF3R, MAPK14, ARMH2, FPR1, PIGBOS1, SOWAHD, KCNE1, IL17RA, NSUN3, RAB19, MXD3, RSBN1L, FCGR1BP, FRAT2, TRMO, ZNF44, TRIM21, RPS6KA1, CLEC4D, SIGLEC9, TYW5,
B9D2, IMPDH1, PSMB8-AS1, CCNDBP1, LINC00528, CSF2RA, STK16, FUT7, CD53, APOBEC3A, TBXAS1, TSEN34, SLC22A4, CTBS, VIPAS39, C5orf67, ZNF354A, SCYL3, ALOX5AP, TASL, FPR2, MPPE1, ZNF746, FGR, USP15,
ZNF641, ALPL, MYD88, KIAA0825, MNDA, NCF2, CLRN1-AS1, RGS19, LINC00243, DPEP2, ZNF611, CSF2RB, IFITM2, HCK, H3-3A, LILRA2, ZNF490, LILRB3, OLAH, ZNF429, LINC00910, LILRA6, RPL32P3, AIM2, CR1,
RNASE6, C5AR2, ADGRE2, PPP1R3D, NFE4, NAIF1, CAP1, ZNF18, SLC31A2, RIPK3, AGTRAP, SYK, XPO6, HRH2, ZNF467, REM2, C19orf38, BIN2, XKR8, ZNF443, USP3, PELATON, TLR8-AS1, GLT1D1, GNAT2,
TEPSIN, NCF4, STAT5B, RNF149, CACNA2D4, SHKBP1, SELPLG, CLEC4A, LCP1, GEMIN7-AS1, MCEMP1, C2orf68, UBR2, GIMAP2, NUMB, LAT2, STX3, PIK3CD, PFKFB4, CXCR1, HK3, FGD3, GMPR2, WRAP73, RARA-AS1,
LILRA5, LY96, SETDB1, SMIM34, CYTH4, DDX60L, IRAK3, ZNF557, IRF2, VMAC, NFE2, TRIM27, ARIH2OS, SIRPB1, KBTBD7, LINC00173, SCLT1, GMIP, MOB3A, SH2D4B, CASP8, GOLGA1, QTGAL, NCF1C, SUPT20H,
PRKCD, RBM23, CC2D2B, DOK1, FCER1G, VNN2, GPR132, DHRS13, RGL4, CATIP-AS1, FAM157A, INTS8, ZNF93, ZNF14, EFCAB8, RNF135, MYO1F, COP1, SENCR, CCNJL, IL18R1, ZSCAN32, LINC00937, TLR9, PYGL
